Organism: Homo sapiens
Source: miEAA, miRTarBase mature

microRNAs (1):
hsa-miR-335-5p

microRNA set: MUC6
